GO term: establishment or maintenance of cell polarity
Species: Xenopus tropicalis
Database: Gene Ontology annotations
Description: Any cellular process that results in the specification, formation or maintenance of anisotropic intracellular organization or cell growth patterns.
Identifier: GO:0007163
Parent terms: is a cellular process
Child terms with annotated genes: establishment or maintenance of polarity of embryonic epithelium (1); establishment of cell polarity (37); establishment or maintenance of cytoskeleton polarity (1); establishment or maintenance of bipolar cell polarity (19); establishment or maintenance of monopolar cell polarity (1); establishment or maintenance of cell polarity regulating cell shape (3)
Aspect: biological process
Evidence codes: IBA biological aspect of ancestor; IEA electronic annotation; ISS sequence or structural similarity

Genes annotated directly (4):
- dchs1 (dachsous cadherin-related 1): acts upstream of or within, IEA
- dchs2 (dachsous cadherin-related 2): acts upstream of or within, IEA
- dvl2 (dishevelled segment polarity protein 2): acts upstream of or within, ISS
- pard3 (par-3 family cell polarity regulator): acts upstream of or within, IEA

Genes annotated directly: involved in, IBA (17):
- rac2 (Rac family small GTPase 2)
- rac3 (Rac family small GTPase 3)
- pard6g (par-6 family cell polarity regulator gamma)
- rhobtb2 (Rho related BTB domain containing 2)
- pard6b (par-6 family cell polarity regulator beta)
- rras (RAS related)
- rhog (ras homolog family member G)
- rhobtb1 (Rho related BTB domain containing 1)
- fscn1 (fascin actin-bundling protein 1)
- rras2 (RAS related 2)
- LOC116408406 (rho-related BTB domain-containing protein 2-like)
- spint2 (serine peptidase inhibitor, Kunitz type, 2)
- KIAA1614 (KIAA1614)
- rhog2 (RHOG family member 2)
- mras (muscle RAS oncogene homolog)
- ankrd6 (ankyrin repeat domain 6)
- fscn2 (fascin actin-bundling protein 2, retinal)

Further genes annotated to more specific terms (56):
gpsm2 lrrc7 gpsm1 frmd4a nde1 LOC116408029 arf11l.2 parvb erbin dlg1 sipa1l3 rhoq cdk5rap2 spdl1 aga dll3 parvg mtcl1 pard3b arl11l stk11 amotl1 llgl2 dctn1 ckap5
parva frmd4b myo9a ankfn1l rhou pafah1b1 arl14 numa1 llgl1 sned1 mapre1 amot pals1 sdccag8 dner lrrc1 dlk1 ndel1 crb2 amotl2 fbf1 scrib ankfn1 rhoj rhov
dlg2 dll1 clasp1 cdc42 nhsl1 dll4
